Compound: Ro-17-1812
Species: Homo sapiens
Database: Probes & Drugs

Targets (16):
- GABRG1 (gamma-aminobutyric acid type A receptor subunit gamma1): biochemical pActivity 8.38
- GABRG2 (gamma-aminobutyric acid type A receptor subunit gamma2): biochemical pActivity 8.38
- GABRA1 (gamma-aminobutyric acid type A receptor subunit alpha1): biochemical pActivity 8.38
- GABRD (gamma-aminobutyric acid type A receptor subunit delta): biochemical pActivity 8.38
- GABRA5 (gamma-aminobutyric acid type A receptor subunit alpha5): biochemical pActivity 8.38
- GABRA4 (gamma-aminobutyric acid type A receptor subunit alpha4): biochemical pActivity 8.38
- GABRA3 (gamma-aminobutyric acid type A receptor subunit alpha3): biochemical pActivity 8.38
- GABRB3 (gamma-aminobutyric acid type A receptor subunit beta3): biochemical pActivity 8.38
- GABRA2 (gamma-aminobutyric acid type A receptor subunit alpha2): biochemical pActivity 8.38
- GABRB2 (gamma-aminobutyric acid type A receptor subunit beta2): biochemical pActivity 8.38
- GABRA6 (gamma-aminobutyric acid type A receptor subunit alpha6): biochemical pActivity 8.38
- GABRG3 (gamma-aminobutyric acid type A receptor subunit gamma3): biochemical pActivity 8.38
- GABRE (gamma-aminobutyric acid type A receptor subunit epsilon): biochemical pActivity 8.38
- GABRP (gamma-aminobutyric acid type A receptor subunit pi): biochemical pActivity 8.38
- GABRQ (gamma-aminobutyric acid type A receptor subunit theta): biochemical pActivity 8.38
- GABRB1 (gamma-aminobutyric acid type A receptor subunit beta1): biochemical pActivity 8.38
